L-glucuronate reductase activity
Mus musculus, Gene Ontology annotations

Catalysis of the reaction: L-gulonate + NADP+ = D-glucuronate + H+ + NADPH.

Identifier: GO:0047939
Synonyms: glucuronate reductase activity
Parent terms: is a oxidoreductase activity, acting on the CH-OH group of donors, NAD or NADP as acceptor
Aspect: molecular function
Evidence codes: EXP inferred from experiment; IDA direct assay; IEA electronic annotation; IMP mutant phenotype; ISO sequence orthology

Genes annotated directly (2):
- Akr1a1 (aldo-keto reductase family 1, member A1): enables, IDA PMID:15769935; IDA (occurs in cytosol) PMID:15769935; IMP PMID:20410296; IMP (part of biosynthetic process; occurs in liver) PMID:20410296; 3 more
- Akr1b1 (aldo-keto reductase family 1 member B): enables, IMP (part of biosynthetic process; occurs in liver) PMID:20410296; IEA
